factor V deficiency
Drosophila melanogaster, Alliance of Genome Resources disease annotations

A deficiency of blood coagulation factor V (known as proaccelerin or accelerator globulin or labile factor) leading to a rare hemorrhagic tendency known as Owren's disease or parahemophilia. It varies greatly in severity. Factor V deficiency is an autosomal recessive trait. (Dorland, 27th ed)

Identifier: DOID:2216
Synonyms: Factor V Deficiencies; hereditary hypoproaccelerinaemia; labile deficiency; labile factor deficiencies; Labile Factor Deficiency; LOW FACTOR V
Parent terms: is a autosomal recessive disease; is a hemorrhagic disease; is a Inherited Blood Coagulation Disease; is a Coagulation Protein Disorders
Evidence codes: IEA electronic annotation

Associated genes (1):
- ergic53 (ergic53): implicated via orthology, IEA based on LMAN1 (Hsa)
